# dynactin complex

Organism: Caenorhabditis elegans
Source: Gene Ontology annotations
Aspect: cellular component
Evidence codes: IBA biological aspect of ancestor; IDA direct assay; IEA electronic annotation

A 20S multiprotein assembly of total mass about 1.2 MDa that activates dynein-based activity in vivo. A large structural component of the complex is an actin-like 40 nm filament composed of actin-related protein, to which other components attach.

Genes annotated directly (11):
- dnc-6 (Dynactin subunit 6): part of, IDA PMID:20964796; IEA; IBA
- dnc-3 (DyNactin Complex component): part of, IDA PMID:20964796
- dnc-5 (Dynactin subunit 5): part of, IDA PMID:20964796; IBA
- F42C5.9 (PH domain-containing protein): part of, IBA
- dnc-1 (Dynactin subunit 1;Dynein associated protein domain-containing protein): part of, IDA PMID:20964796
- dnc-4 (Dynactin subunit 4): part of, IDA PMID:20964796; IEA; IBA
- arp-11 (Actin-related protein 10): part of, IDA PMID:20964796; IBA
- dnc-2 (putative dynactin subunit 2): part of, IDA PMID:20964796; IEA; IBA
- arp-1 (Actin): part of, IDA PMID:20964796; IBA
- cap-1 (F-actin-capping protein subunit alpha): part of, IDA PMID:20964796
- cap-2 (F-actin-capping protein subunit beta): part of, IDA PMID:20964796

Identifier: GO:0005869
Parent terms: is a microtubule associated complex; part of actin cytoskeleton
